FAM168B (Homo sapiens): relations recorded in curated interaction databases

FAM168B interacts with AGXT (IntAct/BioGRID) [PMID 32296183]; ARID5A (IntAct/BioGRID) [PMID 32296183]; BAG3 (IntAct/BioGRID) [PMID 32296183]; CAMK2A (IntAct/BioGRID) [PMID 32296183]; CCNK (IntAct/BioGRID) [PMID 32296183]; CSTF2 (IntAct/BioGRID) [PMID 32296183]; CSTF2T (IntAct/BioGRID) [PMID 32296183]; EGLN3 (IntAct/BioGRID) [PMID 26972000, 32296183]; ENG (IntAct/BioGRID) [PMID 31540324]; FAM168A (IntAct/BioGRID) [PMID 32296183]; FAM222B (IntAct/BioGRID) [PMID 32296183]; FGFR3 (IntAct) [PMID 32814053]; FOXH1 (IntAct/BioGRID) [PMID 32296183]; FOXI1 (IntAct/BioGRID) [PMID 32296183]; GLIS2 (IntAct/BioGRID) [PMID 32296183]; GPS2 (IntAct/BioGRID) [PMID 32296183]; HNRNPH1 (BioGRID) [PMID 26760575]; HOXB9 (IntAct/BioGRID) [PMID 32296183]; HSF4 (IntAct/BioGRID) [PMID 32296183]; IFIH1 (IntAct) [PMID 29251827]; KLF11 (IntAct) [PMID 32814053]; KRTAP26-1 (IntAct/BioGRID) [PMID 32296183]; LASP1 (IntAct/BioGRID) [PMID 32296183]; MED25 (IntAct/BioGRID) [PMID 32296183]; MSRB3 (IntAct/BioGRID) [PMID 32296183].
FAM168B interacts with MYCN (BioGRID) [PMID 35013218]; MYOZ3 (IntAct/BioGRID) [PMID 32296183]; NEDD9 (IntAct/BioGRID) [PMID 32296183]; NUP58 (IntAct) [PMID 32814053]; OTX1 (IntAct/BioGRID) [PMID 32296183]; PARP2 (IntAct) [PMID 21812934]; PATZ1 (IntAct/BioGRID) [PMID 32296183]; PITX1 (IntAct/BioGRID) [PMID 32296183]; POGZ (IntAct/BioGRID) [PMID 32296183]; POM121 (IntAct/BioGRID) [PMID 32296183]; POM121C (BioGRID) [PMID 32296183]; PRR35 (IntAct/BioGRID) [PMID 32296183]; RAMAC (IntAct/BioGRID) [PMID 32296183]; RBFOX2 (IntAct/BioGRID) [PMID 32296183]; RHOXF2 (IntAct/BioGRID) [PMID 32296183]; RIGI (BioGRID) [PMID 32513696]; ROR2 (IntAct/BioGRID) [PMID 32296183]; SAMD7 (IntAct/BioGRID) [PMID 32296183]; SAXO4 (IntAct/BioGRID) [PMID 32296183]; SNRPB (IntAct/BioGRID) [PMID 32296183]; SNRPC (IntAct/BioGRID) [PMID 32296183]; SPAG8 (IntAct/BioGRID) [PMID 32296183]; TCF7L2 (IntAct/BioGRID) [PMID 32296183]; TENT5B (IntAct/BioGRID) [PMID 32296183]; TIAL1 (IntAct/BioGRID) [PMID 32296183].
FAM168B interacts with TLE5 (IntAct/BioGRID) [PMID 32296183]; TLX3 (IntAct/BioGRID) [PMID 32296183]; TRIM25 (BioGRID) [PMID 29117863]; UBAP2 (IntAct/BioGRID) [PMID 32296183]; VENTX (IntAct/BioGRID) [PMID 32296183]; VEZF1 (IntAct/BioGRID) [PMID 32296183]; VGLL3 (IntAct/BioGRID) [PMID 32296183]; VPS37C (IntAct/BioGRID) [PMID 32296183]; WDR25 (IntAct/BioGRID) [PMID 32296183]; YPEL3 (BioGRID) [PMID 32296183]; ZC3H10 (IntAct/BioGRID) [PMID 32296183]; ZIC1 (IntAct/BioGRID) [PMID 32296183].